Organism: Rattus norvegicus
Source: Rat Genome Database disease ontology annotations
Evidence codes: IAGP association of genotype and phenotype; IDA direct assay; IEP expression pattern; IMP mutant phenotype; ISO sequence orthology

Genes annotated directly (68):
- Oprd1 (opioid receptor, delta 1): ISO PMID:17622222; ISO PMID:22795689; ISO PMID:24533225 | susceptibility, ISO PMID:27449273 | treatment, ISO PMID:33953123
- Nsf (N-ethylmaleimide sensitive factor, vesicle fusing ATPase): onset, ISO PMID:27498889
- Ntrk2 (neurotrophic receptor tyrosine kinase 2): IMP PMID:18990365 | treatment, IMP PMID:27488635; IMP PMID:31417375
- Srcin1 (SRC kinase signaling inhibitor 1): ameliorates, IMP PMID:27506785; ISO PMID:27506785
- Gria2 (glutamate ionotropic receptor AMPA type subunit 2): treatment, IMP PMID:20555310
- Ngf (nerve growth factor): ISO PMID:17715210
- Avp (arginine vasopressin): IEP PMID:19596360
- Sirt1 (sirtuin 1): IEP PMID:27664298
- Manea (mannosidase, endo-alpha): susceptibility, ISO PMID:19255376
- Mgll (monoglyceride lipase): IEP PMID:34965406
- Htr2c (5-hydroxytryptamine receptor 2C): treatment, IMP PMID:23336050
- Tph2 (tryptophan hydroxylase 2): treatment, ISO PMID:22925276
- Arc (activity-regulated cytoskeleton-associated protein): ISO PMID:27567310
- Ppbp (pro-platelet basic protein): ISO PMID:21806491
- Chrnb3 (cholinergic receptor nicotinic beta 3 subunit): susceptibility, ISO PMID:24057674
- Npy2r (neuropeptide Y receptor Y2): ISO PMID:18828811
- Bdnf (brain-derived neurotrophic factor): IMP PMID:18990365; ISO PMID:14973246
- Oprl1 (opioid related nociceptin receptor 1): ameliorates, IAGP PMID:27562376
- Lrrc7 (leucine rich repeat containing 7): susceptibility, ISO PMID:18438686
- Pdyn (prodynorphin): ISO PMID:22390687; ISO PMID:23164614 | susceptibility, ISO PMID:16184603; ISO PMID:18923396
- Drd2 (dopamine receptor D2): IMP PMID:29454035 | sexual dimorphism, ISO PMID:30367264 | treatment, ISO PMID:23635803
- Homer2 (homer scaffold protein 2): IMP PMID:24118426
- Smarca4 (SWI/SNF related BAF chromatin remodeling complex subunit ATPase 4): ameliorates, IMP PMID:27422367
- Gad2 (glutamate decarboxylase 2): ISO PMID:22253714
- Oprk1 (opioid receptor, kappa 1): ISO PMID:34843875
- Chrna3 (cholinergic receptor nicotinic alpha 3 subunit): susceptibility, ISO PMID:24057674
- Mapk1 (mitogen activated protein kinase 1): IDA PMID:23665060
- Ccser1 (coiled-coil serine-rich protein 1): susceptibility, ISO PMID:18438686
- Comt (catechol-O-methyltransferase): susceptibility, ISO PMID:18704099
- Cnr1 (cannabinoid receptor 1): IEP PMID:34965406 | treatment, IMP PMID:22325096
- Fosb (FosB proto-oncogene, AP-1 transcription factor subunit): IEP PMID:20633205; IEP PMID:23665060; IEP PMID:25522720; 1 more | ameliorates, IEP PMID:22403532 | treatment, IEP PMID:27664298
- Ankk1 (ankyrin repeat and kinase domain containing 1): treatment, ISO PMID:23635803
- Oprm1 (opioid receptor, mu 1): ISO PMID:29992335
- Cnr2 (cannabinoid receptor 2): treatment, IMP PMID:22325096
- Klhl5 (kelch-like family member 5): susceptibility, ISO PMID:18438686
- Sirt2 (sirtuin 2): treatment, IEP PMID:27664298
- Nr3c1 (nuclear receptor subfamily 3, group C, member 1): IEP PMID:12892653
- Htr3a (5-hydroxytryptamine receptor 3A): ISO PMID:24590108; ISO PMID:26227246
- Creb1 (cAMP responsive element binding protein 1): IDA PMID:25522720 | sexual dimorphism, IDA PMID:23665060 | treatment, IEP PMID:27664298
- Gabra2 (gamma-aminobutyric acid type A receptor subunit alpha 2): IEP PMID:34965406 | sexual dimorphism, IEP PMID:34965406
- Tacr3 (tachykinin receptor 3): susceptibility, ISO PMID:18422838
- Napepld (N-acyl phosphatidylethanolamine phospholipase D): IEP PMID:34965406
- Gria1 (glutamate ionotropic receptor AMPA type subunit 1): IEP PMID:16207873; IEP PMID:17439498; IEP PMID:18500330; 5 more | exacerbates, IMP PMID:21613507 | treatment, IEP PMID:16794574; IEP PMID:25539504; IEP PMID:28495973
- Camk4 (calcium/calmodulin-dependent protein kinase IV): ISO PMID:19001277
- Trpv1 (transient receptor potential cation channel, subfamily V, member 1): treatment, IMP PMID:22325096
- Acvr2a (activin A receptor type 2A): ameliorates, IMP PMID:26030849
- Egr1 (early growth response 1): treatment, IEP PMID:26674058
- Fos (Fos proto-oncogene, AP-1 transcription factor subunit): IEP PMID:18488248; IEP PMID:29139213 | severity, IEP PMID:24633559 | treatment, IEP PMID:18310906; IEP PMID:26674058
- Faah (fatty acid amide hydrolase): sexual dimorphism, IEP PMID:34965406
- Per2 (period circadian regulator 2): susceptibility, ISO PMID:22832851
- Mapk3 (mitogen activated protein kinase 3): IDA PMID:23665060
- Gstp1 (glutathione S-transferase pi 1): susceptibility, ISO PMID:16272961
- Htr2a (5-hydroxytryptamine receptor 2A): IMP PMID:15849375; ISO PMID:23241418 | treatment, IMP PMID:23336050
- Homer1 (homer scaffold protein 1): IDA PMID:24118426; ISO PMID:16314758
- Grm5 (glutamate metabotropic receptor 5): ISO PMID:24795154 | ameliorates, IDA PMID:19100966; IDA PMID:21319882
- Gad1 (glutamate decarboxylase 1): ISO PMID:22253714
- Rabep2 (rabaptin, RAB GTPase binding effector protein 2): IEP PMID:9789813
- Prl (prolactin): ISO PMID:2243892 | severity, ISO PMID:15064918; ISO PMID:16915581
- Slc1a2 (solute carrier family 1 member 2): IMP PMID:23985782 | treatment, IEP PMID:31100299
- Gabbr1 (gamma-aminobutyric acid type B receptor subunit 1): ISO PMID:22253714 | susceptibility, ISO PMID:26727527
- Grin2b (glutamate ionotropic receptor NMDA type subunit 2B): IEP PMID:34965406
- Gabrg2 (gamma-aminobutyric acid type A receptor subunit gamma 2): ISO PMID:22253714
- Oprl1<m1Hubr>: ameliorates, IAGP PMID:27562376
- Gabrd (gamma-aminobutyric acid type A receptor subunit delta): IEP PMID:34965406
- Prmt6 (protein arginine methyltransferase 6): ISO PMID:27506785
- Smad3 (SMAD family member 3): ameliorates, IMP PMID:26030849; IMP PMID:27422367
- Tenm3 (teneurin transmembrane protein 3): susceptibility, ISO PMID:18438686
- Dagla (diacylglycerol lipase, alpha): IEP PMID:34965406

Shown not to apply (2):
- Creb1 : no association, ISO PMID:19001277
- Camk4 : no association, ISO PMID:19001277

Disease: cocaine dependence
A drug dependence that is a psychological dependency on the regular use of cocaine.
Identifier: DOID:9975
Synonyms: cocaine addiction; cocaine dependences
Parent terms: is a Cocaine-Related Disorders; is a drug dependence
